Organism: Drosophila melanogaster
Source: FlyBase phenotype annotations (phenotypic class, or the anatomical structure affected)

Genes whose perturbation gives this phenotype (1):
- Nlg1 (Neuroligin 1): Nlg1<I960> (pharate adult stage) PMID:29504935

Phenotype: adult persistent motor neuron
Motor neuron of the adult that has persisted from the larva, usually with some remodeling (Banerjee et al., 2016).
Identifier: FBbt:00047487
Synonyms: persistent larval motor neuron
Parent terms: is a adult motor neuron; is a primary motor neuron
